# Rickettsia Infections

Organism: Homo sapiens
Source: Enrichr library DisGeNET
Set type: genes associated with a disease
Resource: https://www.disgenet.org

Genes (9):
- MT-CO2 (mitochondrially encoded cytochrome c oxidase II)
- ANG (angiogenin)
- TLR4 (toll like receptor 4)
- ARHGEF2 (Rho/Rac guanine nucleotide exchange factor 2)
- PTGS2 (prostaglandin-endoperoxide synthase 2)
- CCL5 (C-C motif chemokine ligand 5)
- DKK1 (dickkopf Wnt signaling pathway inhibitor 1)
- RAPGEF3 (Rap guanine nucleotide exchange factor 3)
- SLC2A4RG (SLC2A4 regulator)
